positive regulation of cell proliferation involved in heart valve morphogenesis (GO:0003251)
Homo sapiens, miEAA, GO Annotations indirect mature

microRNAs (89):
- hsa-miR-631
- hsa-miR-34a-5p
- hsa-miR-26a-5p
- hsa-miR-616-5p
- hsa-miR-19b-3p
- hsa-miR-5582-3p
- hsa-miR-93-5p
- hsa-miR-130b-3p
- hsa-miR-3666
- hsa-miR-548aj-5p
- hsa-miR-205-5p
- hsa-miR-574-3p
- hsa-miR-4668-5p
- hsa-miR-3661
- hsa-miR-125a-5p
- hsa-miR-92a-3p
- hsa-miR-34c-5p
- hsa-miR-186-5p
- hsa-miR-8062
- hsa-miR-933
- hsa-miR-519b-3p
- hsa-miR-18a-5p
- hsa-miR-670-3p
- hsa-miR-5701
- hsa-miR-130a-3p
- hsa-miR-6715b-3p
- hsa-miR-4783-5p
- hsa-miR-27a-3p
- hsa-miR-6867-5p
- hsa-miR-20b-5p
- hsa-miR-17-5p
- hsa-miR-519c-3p
- hsa-miR-519a-3p
- hsa-miR-6072
- hsa-miR-301a-3p
- hsa-miR-373-5p
- hsa-miR-548x-5p
- hsa-miR-888-5p
- hsa-miR-483-3p
- hsa-miR-125b-5p
- hsa-miR-421
- hsa-miR-551b-5p
- hsa-miR-1468-3p
- hsa-miR-145-5p
- hsa-miR-203a-3p
- hsa-miR-31-5p
- hsa-miR-1260b
- hsa-miR-371b-5p
- hsa-miR-199a-5p
- hsa-miR-548g-5p
- hsa-miR-449a
- hsa-miR-574-5p
- hsa-miR-548az-5p
- hsa-miR-224-5p
- hsa-miR-526b-3p
- hsa-miR-548au-3p
- hsa-miR-4799-5p
- hsa-miR-20a-5p
- hsa-miR-452-5p
- hsa-miR-106b-5p
- hsa-miR-548c-3p
- hsa-miR-548t-5p
- hsa-miR-8076
- hsa-miR-182-5p
- hsa-miR-144-3p
- hsa-miR-155-5p
- hsa-miR-548aw
- hsa-miR-6731-3p
- hsa-miR-34a-3p
- hsa-miR-301b-3p
- hsa-miR-106a-5p
- hsa-miR-183-5p
- hsa-miR-6891-3p
- hsa-miR-6715a-3p
- hsa-miR-204-5p
- hsa-miR-146a-5p
- hsa-miR-513a-5p
- hsa-miR-4528
- hsa-miR-4295
- hsa-miR-19a-3p
- hsa-miR-144-5p
- hsa-miR-27b-3p
- hsa-miR-616-3p
- hsa-miR-449b-5p
- hsa-miR-302a-5p
- hsa-miR-454-3p
- hsa-miR-548f-5p
- hsa-miR-154-5p
- hsa-miR-519d-3p
